positive regulation of prolactin signaling pathway
Mus musculus, Gene Ontology annotations

Any process that activates or increases the frequency, rate or extent of prolactin signaling pathway.

Identifier: GO:1902213
Synonyms: positive regulation of PRL signaling pathway; positive regulation of prolactin-mediated signaling pathway; up regulation of PRL signaling pathway; up regulation of prolactin signaling pathway; up regulation of prolactin-mediated signaling pathway; up-regulation of PRL signaling pathway
Parent terms: is a positive regulation of cytokine-mediated signaling pathway; is a regulation of prolactin signaling pathway
Regulates: positively regulates prolactin signaling pathway
Aspect: biological process
Evidence codes: IMP mutant phenotype

Genes annotated directly (1):
- Crebrf (CREB3 regulatory factor): acts upstream of or within, IMP PMID:23071095
